RABGEF1
Homo sapiens, miEAA, miRTarBase mature

microRNAs (63):
- hsa-miR-520c-5p
- hsa-miR-526b-5p
- hsa-miR-6796-5p
- hsa-miR-181a-2-3p
- hsa-miR-3154
- hsa-miR-507
- hsa-miR-518d-5p
- hsa-miR-8067
- hsa-miR-122-5p
- hsa-miR-4775
- hsa-miR-208a-5p
- hsa-miR-519c-5p
- hsa-miR-557
- hsa-miR-519b-5p
- hsa-miR-4795-5p
- hsa-miR-4524a-3p
- hsa-miR-1233-5p
- hsa-miR-518e-5p
- hsa-miR-4731-3p
- hsa-miR-208b-5p
- hsa-miR-4654
- hsa-miR-6508-5p
- hsa-miR-522-5p
- hsa-miR-3613-3p
- hsa-miR-6512-5p
- hsa-miR-6759-5p
- hsa-miR-6818-5p
- hsa-miR-1252-3p
- hsa-miR-4265
- hsa-miR-7156-5p
- hsa-miR-4296
- hsa-miR-1263
- hsa-miR-4322
- hsa-miR-523-5p
- hsa-miR-6864-3p
- hsa-miR-5010-3p
- hsa-miR-4742-3p
- hsa-miR-573
- hsa-miR-518f-5p
- hsa-miR-2113
- hsa-miR-519a-5p
- hsa-miR-3646
- hsa-miR-6739-3p
- hsa-miR-4648
- hsa-miR-578
- hsa-miR-8064
- hsa-miR-3611
- hsa-miR-590-3p
- hsa-miR-4769-5p
- hsa-miR-3672
- hsa-miR-5687
- hsa-miR-4677-5p
- hsa-miR-4273
- hsa-miR-3140-3p
- hsa-miR-4777-5p
- hsa-miR-4282
- hsa-miR-3616-5p
- hsa-miR-6778-5p
- hsa-miR-4436b-5p
- hsa-miR-6509-3p
- hsa-miR-526a-5p
- hsa-miR-4635
- hsa-miR-4801
